Disease: bilateral generalized polymicrogyria
Species: Homo sapiens
Database: GenCC gene-disease validity submissions
Identifier: MONDO:0013907

Genes (2):
- GRIN1 (glutamate ionotropic receptor NMDA type subunit 1): supportive (autosomal dominant, Orphanet) PMID:29365063
- RTTN (rotatin): moderate (autosomal recessive, Ambry Genetics)
